Organism: Homo sapiens
Source: Harmonizome dataset GeneSigDB Published Gene Signatures
Set type: PubMedID
Association: gene-PubMedID associations by PubMedID of publication reporting gene signature
Measurement: association by data aggregation

Genes (11):
ERBB2, HSD17B1, KLK2, HSD17B3, SOS1, VCAM1, AR, CCND1, DHCR24, KLK3, CYP11B2

Gene set: 17636412-table1
Study: PMID:17636412
Link: http://genesigdb.org/genesigdb/signaturedetail.jsp?signatureId=17636412-table1
